# neurocirculatory asthenia

Organism: Mus musculus
Source: Alliance of Genome Resources disease annotations
Evidence codes: IEA electronic annotation

A somatoform disorder that involves heart disease symptoms without any identifiable physiological abnormalities.

Associated genes (5):
- Gnb3 (guanine nucleotide binding protein (G protein), beta 3): implicated via orthology, IEA based on GNB3 (Hsa)
- Gnas (GNAS complex locus): implicated via orthology, IEA based on GNAS (Hsa)
- mt-Nd2 (NADH dehydrogenase 2, mitochondrial): implicated via orthology, IEA based on MT-ND2 (Hsa)
- Slc6a2 (solute carrier family 6 (neurotransmitter transporter, noradrenalin), member 2): implicated via orthology, IEA based on SLC6A2 (Hsa)
- Nppb (natriuretic peptide type B): marker via orthology, IEA based on NPPB (Hsa)

Further genes annotated to more specific terms (3):
- Slc6a3 (solute carrier family 6 (neurotransmitter transporter, dopamine), member 3)
- Dbh (dopamine beta hydroxylase)
- Hspa5 (heat shock protein family A (Hsp70) member 5)

Identifier: DOID:11569
Synonyms: cardiac neuroses; cardiac neurosis; cardiovascular malfunction arising from mental factors; cardiovascular neurosis; Da Costa's syndrome; Effort Syndrome
Parent terms: is a anxiety disorder; is a somatoform disorder
Child terms with annotated genes: Orthostatic Intolerance (4)
